Organism: Homo sapiens
Source: Harmonizome dataset NURSA Protein Complexes
Set type: protein complex
Association: protein-protein complex associations by identification of protein in complex recovered using IP-MS
Measurement: protein complex by immuno-precipitation followed by mass spectrometry

Genes (109):
PHKA1, PHKB, PRPH, RPL11, PDCD4, TOP2B, CYP2D6, HSPA1L, POLDIP3, RPL7, VIM, TSBP1, GTPBP2, KARS1, RGPD3, TUBB6, PDHX, RFC4, SWAP70, TONSL, RGPD8, CCAR1, OSBPL3, HSPB1, TRIP13,
ACTL6A, HSP90AB1, DSG1, MAD1L1, HNRNPU, MYL12A, HSPA6, AGAP3, HSPA8, ALDH2, RPS18, TRIM21, PNPLA7, HRNR, PCBP2, NUCLEOLIN, GTF2E2, ACTG2, NUMA1, CETP, EIF4A2, PCMTD1, SP1, PPP1R14B, SHPRH,
CLASP2, CLASP1, ACTG1, UBA52, DBT, FRYL, HNRNPK, DDX60, HSPA2, RBBP7, MKI67, ADH7, MATR3, TUBA1C, DLST, UBQLN4, PLK4, DLAT, PHKA2, DCD, HSPA5, RANGAP1, OGDH, TUBB, HSP90AA1,
RPS6KA2, EPRS1, DDX17, DEAF1, SLC46A3, C4B, RRBP1, LOC100130283, CD300LG, XPO1, EEF1A2, RGPD4, TENM2, CLIP1, GRHPR, LYZ, KCP, TRPM8, CLIP2, DNAJC5B, RANBP2, C2CD3, TUBB4B, TUBB2A, TUBA3E,
TOP2A, PHKG2, HSPA1B, OLR1, DSP, EEF1A1, ODAD1, EIF3F, RPLP0

Gene list: BL5338 (PPP1R14B)
